microRNA set: YIPF6
Species: Homo sapiens
Database: miEAA, NPInter mature

microRNAs (23):
- hsa-miR-652-3p
- hsa-miR-494-3p
- hsa-miR-15a-3p
- hsa-miR-424-3p
- hsa-miR-19a-3p
- hsa-miR-3118
- hsa-miR-6838-5p
- hsa-miR-15b-3p
- hsa-miR-195-3p
- hsa-miR-497-3p
- hsa-miR-19b-1-5p
- hsa-miR-96-3p
- hsa-miR-217-5p
- hsa-miR-3171
- hsa-miR-134-5p
- hsa-miR-567
- hsa-miR-591
- hsa-miR-223-3p
- hsa-miR-16-1-3p
- hsa-miR-615-3p
- hsa-miR-212-5p
- hsa-miR-186-3p
- hsa-miR-219a-5p
